# small cranial cavity

Organism: Mus musculus
Source: Mouse Genome Informatics, Mammalian Phenotype annotations of single-gene genotypes

reduced size of the space formed within the skull and occupied by the brain, pineal and hypophysis cerebri, parts of the cranial and spinal nerves, blood vessels, meninges and cerebrospinal fluid

Genes whose perturbation gives this phenotype (1):
- Mmp14 (matrix metallopeptidase 14 (membrane-inserted)): Mmp14<tm1Ktry>/Mmp14<tm1Ktry> PMID:10737763

Identifier: MP:0030077
Synonyms: decreased cranial cavity size; decreased intracranial cavity size; decreased intracranial space size; reduced cranial cavity size; reduced intracranial cavity size; reduced intracranial space size
Parent terms: is a abnormal cranial cavity morphology
